Organism: Schizosaccharomyces pombe
Source: PomBase single-locus phenotype annotations

Genes whose perturbation gives this phenotype (1):
- rst2 (DNA-binding transcription factor, glucose starvation sensing, Rst2): rst2delta (deletion, Chromatin immunoprecipitation experiment) PMID:19056896

Phenotype: decreased SAGA complex localization to promoter region
A cell phenotype observed in the vegetative growth phase of the life cycle in which the localization of the SAGA complex to chromatin at promoters is decreased.
Identifier: FYPO:0001441
Synonyms: decreased SAGA complex localisation to promoter region; decreased SAGA complex localization to promoter region during vegetative growth; decreased SAGA complex localization to transcription regulatory region; decreased SAGA complex recruitment; reduced SAGA complex localization to promoter region; reduced SAGA complex recruitment
Parent terms: is a abnormal protein localization during vegetative growth; is a abnormal protein complex localization
